Organism: Homo sapiens
Source: Human Phenotype Ontology gene annotations

Genes with this phenotype in their diseases (35):
- TTC8 (tetratricopeptide repeat domain 8): Bardet-Biedl syndrome (ORPHA:110, occasional)
- NUTM2B-AS1 (NUTM2B antisense RNA 1): Oculopharyngodistal myopathy (ORPHA:98897, very frequent)
- BBS12 (Bardet-Biedl syndrome 12): Bardet-Biedl syndrome (ORPHA:110, occasional)
- BBS5 (Bardet-Biedl syndrome 5): Bardet-Biedl syndrome (ORPHA:110, occasional)
- CEP290 (centrosomal protein 290): Bardet-Biedl syndrome (ORPHA:110, occasional)
- NPHP1 (nephrocystin 1): Bardet-Biedl syndrome (ORPHA:110, occasional)
- BBS1 (Bardet-Biedl syndrome 1): Bardet-Biedl syndrome (ORPHA:110, occasional)
- BBS2 (Bardet-Biedl syndrome 2): Bardet-Biedl syndrome (ORPHA:110, occasional)
- MKS1 (MKS transition zone complex subunit 1): Bardet-Biedl syndrome (ORPHA:110, occasional)
- GIPC1 (GIPC PDZ domain containing family member 1): Oculopharyngodistal myopathy (ORPHA:98897, very frequent)
- IFT27 (intraflagellar transport 27): Bardet-Biedl syndrome (ORPHA:110, occasional)
- BBS10 (Bardet-Biedl syndrome 10): Bardet-Biedl syndrome (ORPHA:110, occasional)
- SCLT1 (sodium channel and clathrin linker 1): Bardet-Biedl syndrome (ORPHA:110, occasional)
- SCAPER (S-phase cyclin A associated protein in the ER): Bardet-Biedl syndrome (ORPHA:110, occasional)
- IFT74 (intraflagellar transport 74): Bardet-Biedl syndrome (ORPHA:110, occasional)
- MKKS (MKKS centrosomal shuttling protein): Bardet-Biedl syndrome (ORPHA:110, occasional)
- NOTCH2NLC (notch 2 N-terminal like C): Oculopharyngodistal myopathy (ORPHA:98897, very frequent)
- CEP19 (centrosomal protein 19): Bardet-Biedl syndrome (ORPHA:110, occasional)
- CFAP418 (cilia and flagella associated protein 418): Bardet-Biedl syndrome (ORPHA:110, occasional)
- SELENOI (selenoprotein I): Autosomal recessive complex spastic paraplegia due to Kennedy pathway dysfunction (ORPHA:506353, obligate)
- UBB (ubiquitin B): Bifid uvula (ORPHA:99771, frequent)
- IFT172 (intraflagellar transport 172): Bardet-Biedl syndrome (ORPHA:110, occasional)
- BBS9 (Bardet-Biedl syndrome 9): Bardet-Biedl syndrome (ORPHA:110, occasional)
- ARL6 (ARF like GTPase 6): Bardet-Biedl syndrome (ORPHA:110, occasional)
- BBS7 (Bardet-Biedl syndrome 7): Bardet-Biedl syndrome (ORPHA:110, occasional)
- ABCD3 (ATP binding cassette subfamily D member 3): Oculopharyngodistal myopathy (ORPHA:98897, very frequent)
- TRIM32 (tripartite motif containing 32): Bardet-Biedl syndrome (ORPHA:110, occasional)
- BBS4 (Bardet-Biedl syndrome 4): Bardet-Biedl syndrome (ORPHA:110, occasional)
- RILPL1 (Rab interacting lysosomal protein like 1): Oculopharyngodistal myopathy (ORPHA:98897, very frequent)
- GRHL3 (grainyhead like transcription factor 3): Bifid uvula (ORPHA:99771, frequent)
- SDCCAG8 (SHH signaling and ciliogenesis regulator SDCCAG8): Bardet-Biedl syndrome (ORPHA:110, occasional)
- LZTFL1 (leucine zipper transcription factor like 1): Bardet-Biedl syndrome (ORPHA:110, occasional)
- LRP12 (LDL receptor related protein 12): Oculopharyngodistal myopathy (ORPHA:98897, very frequent)
- WDPCP (WD repeat containing planar cell polarity effector): Bardet-Biedl syndrome (ORPHA:110, occasional)
- BBIP1 (BBSome interacting protein 1): Bardet-Biedl syndrome (ORPHA:110, occasional)

Phenotype: Nasal dysarthria
Identifier: HP:0008376
Synonyms: Breathy speech
Parent terms: is a Dysarthria
